regulation of monoatomic anion transport
Arabidopsis thaliana, Gene Ontology annotations

Any process that modulates the frequency, rate or extent of the directed movement of anions, atoms or small molecules with a net negative charge into, out of or within a cell, or between cells, by means of some agent such as a transporter or pore.

Identifier: GO:0044070
Parent terms: is a regulation of monoatomic ion transport
Regulates: regulates monoatomic anion transport
Child terms with annotated genes: negative regulation of monoatomic anion transport (1); positive regulation of monoatomic anion transport (1); regulation of monoatomic anion transmembrane transport (2)
Aspect: biological process
Evidence codes: IEA electronic annotation; ISS sequence or structural similarity

Genes annotated directly (2):
- AT1G20816 (outer envelope pore-like protein): involved in, IEA; ISS
- AT1G76405 (outer envelope pore 21B-like protein): involved in, IEA; ISS

Further genes annotated to more specific terms (2):
PP2CA, CRY1
